# protein C-linked glycosylation

Organism: Gallus gallus
Source: Gene Ontology annotations
Aspect: biological process
Evidence codes: IEA electronic annotation

A protein glycosylation process in which a carbohydrate or carbohydrate derivative unit is added to a protein via a C atom.

Genes annotated directly (1):
- DPY19L1 (dpy-19 like 1): involved in, IEA

Identifier: GO:0018103
Synonyms: protein amino acid C-linked glycosylation
Parent terms: is a glycoprotein biosynthetic process
